Organism: Homo sapiens
Source: Harmonizome dataset PFOCR Pathway Figure Associations 2024
Set type: pathway
Association: protein-pathway associations extracted from figures in published literature
Measurement: association by literature curation

Genes (9):
- CD14 (CD14 molecule)
- IRAK1 (interleukin 1 receptor associated kinase 1)
- MAL (mal, T cell differentiation protein (MAL blood group))
- MYD88 (MYD88 innate immune signal transduction adaptor)
- TBK1 (TANK binding kinase 1)
- TLR1 (toll like receptor 1)
- TLR2 (toll like receptor 2)
- TLR6 (toll like receptor 6)
- TRAF6 (TNF receptor associated factor 6)

Gene list: PMC2699967__F2
Signaling pathways initiated by TLR-2 and TLR-4 activation (Pathway Figure Optical Character Recognition, )
Study: PMC2699967
Link: https://pfocr.wikipathways.org/figures/PMC2699967__F2.html
